Organism: Aspergillus nidulans FGSC A4
Source: Gene Ontology annotations
Aspect: biological process
Evidence codes: IBA biological aspect of ancestor

Genes annotated directly (1):
- ANIA_03691 (putative AAA family ATPase): involved in, IBA

GO term: microtubule severing
The process in which a microtubule is broken down into smaller segments. Severing enzymes remove dimers from the middle of the filament to create new ends, unlike depolymerizing kinesins that use ATP to uncap microtubules at their ends.
Identifier: GO:0051013
Parent terms: is a microtubule cytoskeleton organization
